Disease: Neoplasm Seeding
Species: Rattus norvegicus
Database: Rat Genome Database disease ontology annotations
Description: The local implantation of tumor cells by contamination of instruments and surgical equipment during and after surgical resection, resulting in local growth of the cells and tumor formation.
Identifier: DOID:9007809
Parent terms: is a Neoplasm Metastasis
Evidence codes: ISO sequence orthology

Genes annotated directly (1):
- Cdh1 (cadherin 1): ISO from CTD PMID:27224422
